Organism: Homo sapiens
Source: ENCODE eCLIP, as collected in the RBP Gene Set Collection v1.0
Content: genes whose RNA carries reproducible eCLIP peaks of the protein in the named cell line

Bound RNAs (1073):
AAMP AARS1 AARSD1 ABAT ABCA2 ABCA7 ABCC10 ABCC6 ABCD3 ABI1 ABLIM1 ACAA1 ACADS ACBD4 ACSL4 ACTMAP ACTN4 ADAM17 ADAMTS13 ADAP1 ADCY9 ADGRG3 ADK ADNP ADRM1
AFDN AGAP3 AGXT AKIRIN2 AKR1C1 ALDH4A1 AMBP AMDHD2 ANKHD1 ANKHD1-EIF4EBP3 ANKMY1 ANKRD1 ANKRD11 ANKRD52 ANO7 ANO9 ANPEP ANTXR1 ANXA5 AP2A2 AP5Z1 APOC2 APOC4-APOC2 ARAP1 ARFGEF2
ARHGAP12 ARHGAP17 ARHGAP18 ARHGAP26 ARHGAP27 ARHGAP27P1-BPTFP1-KPNA2P3 ARHGAP33 ARHGAP35 ARHGDIA ARHGEF1 ARHGEF10L ARHGEF16 ARHGEF18 ARHGEF25 ARHGEF40 ARID1A ARID1B ARID4B ARIH1 ARPC2 ARSA ARVCF ASAP2 ASB16-AS1 ASCC1
ASF1B ASGR2 ASMER1 ASMTL-AS1 ASPSCR1 ATF5 ATG4B ATN1 ATP11A ATP2A1 ATP5IF1 ATP5MC1 ATP6V0A1 ATP7B ATP9B ATRN ATXN2 ATXN2L ATXN7L1 B3GNT2 B4GALNT4 B4GALT5 B4GALT6 B4GALT7 BAIAP2L1
BAX BAZ2A BBS9 BCAM BCL2L1 BCL9L BCORL1 BCR BICRA BMPR2 BPIFB2 BPTF BRD4 BRPF3-AS1 BTBD2 C1GALT1 C20orf96 C21orf58 C3 C5 C6orf136 C6orf47-AS1 C8orf58 CABLES2 CAD
CADM1 CAMK2G CAMK2N1 CAMSAP1 CAMSAP3 CAMTA2 CANT1 CAPN10 CAPN12 CAPN15 CAPZB CARHSP1 CCDC40 CCDC85C CCNI CCNK CCNY CD7 CDC25B CDC34 CDC42BPA CDC42BPB CDC42EP1 CDK17 CDK6
CEACAM19 CELSR3 CEMIP2 CENPX CEP104 CEP131 CEP72 CERS4 CFAP43 CHD4 CHD6 CHD8 CHFR CHKB CHKB-CPT1B CHLSN CHMP1A CHMP5 CHRD CHTF18 CIC CLASP1 CLASRP CLCN7 CLDND2
CLIP2 CLPP CLPTM1 CLPTM1L CLSTN1 CMIP CNOT1 CNOT3 COG7 COL18A1 COL27A1 COL9A3 COMTD1 COPG2 COQ8A CORO7-PAM16 COX19 CPNE1 CPSF7 CRACR2B CRAT CRELD2 CROCCP2 CRTC1 CRTC2
CRYL1 CRYZL2P-SEC16B CSK CSNK1G2 CTDNEP1 CTSD CTSH CTU2 CUL4A CUL7 CUL9 CUX1 CXXC5 CYB5R3 CYBA CYP2W1 CYRIB D2HGDH DAZAP1 DCAF8 DCAKD DCDC2 DCTN1 DDX10 DEAF1
DENND1A DENND5B DENND6A DESI1 DGKZ DHCR7 DHRS3 DHRSX DIAPH1 DIP2A DIP2B DIP2C DIRC3 DISC1FP1 DLEU2 DLG4 DLGAP4 DLGAP4-AS1 DLK1 DMPK DNAAF5 DNAJC11 DOCK1 DOT1L DPH1
DPP9 DPY19L1P1 DPY30 DRC8 DROSHA DSTYK DUS2 DUS3L DUSP9 DYM DYNC2I1 ECH1 EDA EEA1 EEFSEC EFNA2 EIF4G2 EIF4G3 EIPR1 ELOVL2 ELOVL5 EML4 ENAH ENO2 ENTPD2
ENTR1 EOLA1-DT EOLA2-DT EPHA2 EPHX2 EPN2 EPS8L2 ERF ESPN ESYT2 ETFB ETS2 ETV4 EVPL EXD3 EXOC3 EXOC3L4 EXOC4 EXOC7 EXT1 EZR F7 FAAP20 FADS2 FAM120C
FAM20C FAM27E3 FAM99B FARP1 FARP2 FASN FBLN7 FBRS FBRSL1 FBXL18 FBXO11 FBXO17 FBXW11 FCGRT FER FGFR1 FGFR3 FHL3 FHOD1 FIRRE FLOT1 FLOT2 FMNL2 FN3K FNDC3B
FOXK1 FOXN2 FOXP1 FOXP4 FRAS1 FREM1 FRK FRMD8 FXYD1 FYB2 FYN FZR1 G6PC3 GAK GALNT2 GAMT GATAD2B GATD1 GET4 GGT7 GLI4 GLOD4 GMPPA GNA11 GNB2
GNG7 GOLGA3 GOLGA4 GOLM2 GPATCH8 GPBP1 GPC3 GPR107 GPR108 GPR35 GPS1 GPT GRAMD4 GRB10 GRB7 GREB1 GRINA GRWD1 GSE1 GSK3A GTF2IRD1 GTF3C5 GTPBP3 GTPBP4 GTPBP6
GUK1 H6PD HAUS5 HCFC1 HCN3 HDAC10 HDAC4 HDAC5 HERC2 HIPK3 HIVEP2 HM13 HMG20B HMGA1 HNF1A-AS1 HNRNPF HOMER3 HPN HS2ST1 HS6ST1 ICAM5 IGF2 IGF2BP1 IGF2BP2 IGHMBP2
IGSF8 IL17RE ILF3 INF2 INO80 INPP5A INPPL1 INS-IGF2 INTS1 INTS11 INTS6 IQSEC1 IRF2 ISOC2 ITPK1 ITPR2 JPT1 KANSL1 KAZN KCNAB2 KCNC3 KCNQ1OT1 KDELR1 KDM5A KDM5B
KDM6B KHDRBS1 KIAA1671 KIF12 KIF13B KIF1C KIFC3 KLC1 KLHDC4 KLHL23 KLHL26 KMT2A KMT2B KMT2D KMT5C KPNB1 KREMEN1 KRI1 L3MBTL1 LAMA5 LAMB2 LARP1 LCN12 LCOR LENG8
LIN7A LINC00106 LINC00115 LINC00511 LINC00630 LINC00963 LINC01089 LINC01169 LINC01341 LINC01342 LINC01572 LMBR1 LNCAROD LONP1 LPCAT1 LPP LRCH4 LRMDA LRP1 LRP5 LRRC3 LRRC37BP1 LSS LTBP3 LY6S-AS1
MACROD1 MAD1L1 MADCAM1-AS1 MAEA MAGED1 MAGI1 MAGI3 MALRD1 MAML2 MAP2K3 MAP2K5 MAP2K7 MAP3K14 MAP3K15 MAP4K4 MAPK12 MAPK1IP1L MAPK7 MAPK8IP3 MARK4 MASP2 MAST4 MBD6 MBP MCF2L
MCM3AP MCTP2 MCTS2 MDC1 MED12 MED13L MED15 MED16 MEGF6 MEGF8 MEMO1 MEN1 METTL26 MFHAS1 MGAT5 MGRN1 MHENCR MICA MICAL3 MICALL2 MINK1 MIR1914 MIR4485 MIR647 MLLT6
MLXIP MLXIPL MMP24OS MNT MPG MPST MREG MRGBP MROH1 MROH6 MRPL21 MRPL23-AS1 MRPL42 MSH2 MSH5 MSH5-SAPCD1 MTA1 MTG1 MTM1 MTSS2 MUC20-OT1 MVB12B MXRA8 MYADM MYO1E
MYPOP MYRF MZF1 NAA60 NACA NACC2 NADK NAPA NAPB NBEAL1 NBEAL2 NCKIPSD NCOA3 NCOR2 NDST1 NDST2 NDUFA7 NECAB3 NECTIN2 NEDD4L NELFA NELFB NEU4 NF1 NFATC2IP
NFIC NHERF2 NHSL1 NHSL3 NICN1 NKD1 NLGN2 NOC4L NOL4L NOTUM NPAS2 NPC2 NPHP4 NPIPA1 NPIPA6 NPIPB11 NPIPB14P NPIPP1 NPRL3 NR2F6 NR6A1 NRM NRSN2 NRSN2-AS1 NSD3
NSMF NUBPL NUP214 NXN OGFOD3 OGG1 OSBPL7 OSER1 PABIR2 PABPC1L PACS1 PACS2 PACSIN2 PAK2 PAK4 PALM PAM16 PARN PBX2 PC PCBP2 PCBP2-OT1 PCCA PCED1A PCGF2
PCGF3 PCIF1 PCMTD2 PCNX1 PCSK6 PCSK9 PDCD6 PDCD6-AHRR PDE3B PDE4D PDIA5 PDLIM2 PDLIM7 PDPR2P PDXDC2P-NPIPB14P PECR PEDS1 PEDS1-UBE2V1 PER1 PFAS PGGHG PHETA1 PHF1 PHF3 PHF8
PHKG2 PHRF1 PHTF2 PIAS4 PICALM PIDD1 PIEZO1 PIEZO2 PIGQ PIN4 PIP5K1C PKD1 PKD1P1 PKD1P2 PKD1P3 PKD1P4 PKD1P5 PKD1P6 PKD1P6-NPIPP1 PKLR PKM PKP4 PLCB1 PLD1 PLEC
PLEKHA6 PLEKHB2 PLEKHG2 PLEKHO2 PLIN3 PLOD3 PLPP1 PLXNB1 PLXNB2 PLXNB3 PLXND1 POFUT2 POLD1 POLR1E POLR2A POLR2E POLRMT POM121 POM121C POMK PPDPF PPP1R12C PPP1R13L PPP1R37 PPP1R9B
PPP2R3B PPP2R5C PPP2R5D PPP3CC PPP6R2 PRDM2 PRH1 PRIM2 PRKACA PRKAR1B PRKCD PRKCSH PRKCZ PRKD2 PRKY PRMT2 PRMT2IP PROSER3 PROZ PRPF6 PRPSAP1 PRR12 PRR14 PRR36 PRR4
PRRC2C PRXL2A PSME2 PTBP1 PTGES3L-AARSD1 PTK2 PTMS PTPN23 PTPRF PTPRG PTPRK PTPRN2 PTPRS PTPRU PWWP3A PXN PYGB QPRT QRICH2 QTGAL R3HDM2 R3HDM4 RAB11B RAB11FIP3 RAB1B
RAB3GAP1 RABIF RABL6 RAD23B RAD51B RAD54L RAI14 RAPH1 RASSF4 RBCK1 RBM10 RBPJ RBPMS RCOR3 RECQL4 RER1 RERE REXO1 RFX7 RGL2 RGL3 RGS12 RHOF RICTOR RIN2
RIN3 RIPOR1 RNF13 RNF145 RNF187 RNF208 RNF38 RNF44 ROCK2 RPH3AL RPTOR RSBN1L RTEL1 RTEL1-TNFRSF6B RUBCN RUSC2 RXRA RXRB S100A1 SACK1H SAMD4B SAR1A SASH1 SATB2 SBF1
SBNO2 SCAF1 SCAP SCARB1 SCRIB SEC14L1 SEC16B SECTM1 SEMA4G SEPTIN1 SEPTIN7 SEPTIN9 SERGEF SERPINF2 SESN2 SETD1B SETD5 SEZ6L2 SF3A2 SFI1 SFXN2 SGCE SGSM2 SH2B1 SH3BGRL3
SH3BP1 SH3BP2 SH3D19 SH3GL1P2 SH3PXD2A SH3TC1 SHANK2 SHANK3 SHC2 SHROOM1 SIN3B SIPA1L1 SIX5 SKI SLC12A4 SLC12A7 SLC19A1 SLC1A5 SLC22A23 SLC25A10 SLC25A16 SLC25A23 SLC25A25-AS1 SLC26A6 SLC35C1
SLC35H1 SLC38A10 SLC38A5 SLC66A2 SLC67A1 SLC6A8 SLC7A1 SLC9A1 SLC9A8 SLC9D1 SLCO4A1 SLF2 SMAD3-DT SMARCA4 SMARCC2 SMG6 SMURF1 SMURF2P1 SMYD3 SNAI3-AS1 SNHG14 SNRNP70 SOBP SORBS2 SORBS3
SORCS2 SORL1 SOX12 SPATA20 SPECC1L SPECC1L-ADORA2A SPEN SPG7 SPIRE2 SPNS1 SPON2 SPPL2B SPPL3 SPRED2 SPRY4-AS1 SRC SRCAP SRCIN1 SREBF1 SRPK2 SRRM2 SS18L1 SSBP4 SSH1 SSH2
ST3GAL2 STAU1 STIM1 STK39 STPG3-AS1 STRAP STX18-AS1 STX1B STXBP1 STXBP2 SUFU SUGP2 SUMF1 SUMO3 SUN1 SWI5 SYMPK SYNE3 SYVN1 TACC2 TAF4 TAOK2 TARBP1 TBC1D14 TBC1D22A
TBC1D8 TBCD TCEA2 TCF25 TCF3 TCF7L2 TCFL5 TCIRG1 TDP1 TEAD2 TEAD3 TEAD4 TECR TENT4B TEX14BP TEX22 TFPI TFR2 TGFB1 THOP1 TIAL1 TICAM1 TJAP1 TK1 TLE5
TLK1 TLN1 TM9SF4 TMC6 TMEM120A TMEM127 TMEM143 TMEM145 TMEM184B TMEM259 TMEM276-ZFTRAF1 TMEM278 TMEM59L TMEM63B TMEM8B TMEM91 TNFRSF10B TNFRSF14 TNKS TNRC18 TNS2-AS1 TNS3 TOB2 TOP3B TP53INP2
TPCN2 TPST1 TPT1-AS1 TRAF4 TRAF7 TRAPPC12 TRAPPC9 TRIM25 TRIM66 TRIM71 TRIP10 TRPV1 TRRAP TSC2 TSC22D4 TSNARE1 TTC34 TTLL5 TTYH3 TUT4 TYK2 U2AF2 UBA6-DT UBALD1 UBAP1
UBAP2L UBE2D2 UBE2K UBE2Z UCKL1 UGDH-AS1 UICLM ULK1 UPF1 USF2 USP22 USP34 USP9Y UTRN VASP VAV2 VAX2 VEGFA VPS26C VPS37C VRK1 VWCE WASF2 WDFY1 WDR26
WDR27 WDR37 WDR45B WDR6 WDR77 WNK2 WNK4 WWOX XYLB YLPM1 ZBED6 ZBTB34 ZBTB44 ZC3H11A ZC3H14 ZC3H3 ZCCHC14 ZCCHC7 ZDHHC18 ZER1 ZFHX3 ZFP36L1 ZFPM1 ZFR ZFTRAF1
ZHX2 ZMIZ1 ZMIZ2 ZMYND8 ZNF107 ZNF276 ZNF341 ZNF358 ZNF444 ZNF516 ZNF551 ZNF579 ZNF598 ZNF605 ZNF627 ZNF644 ZNF652 ZNF710 ZNF746 ZNF76 ZNFX1 ZNRF1 ZYX

RNA-binding protein and cell line: DDX59 HepG2
